# osteoporosis-pseudoglioma syndrome

Organism: Drosophila melanogaster
Source: Alliance of Genome Resources disease annotations
Evidence codes: IEA electronic annotation

A syndrome characterized by congenital or infancy-onset blindness, very low bone mass, decreased trabecular bone volume, severe juvenile-onset osteoporosis and spontaneous fractures, pseudoglioma, microphthalmia that has material basis in homozygous or compound heterozygous mutation in the LRP5 gene on chromosome 11q13.

Associated genes (1):
- arr (arrow): implicated via orthology, IEA based on LRP5 (Hsa), Lrp5 (Mmu)

Identifier: DOID:0060849
Synonyms: ocular form of osteogenesis imperfecta; OPPG; OPS; osteogenesis imperfecta, ocular form; osteoporosis with pseudoglioma; pseudoglioma with bone fragility
Parent terms: is a autosomal recessive disease; is a osteogenesis imperfecta; is a syndrome
